Gene set: MP_ABSENT_IMMATURE_B_CELLS
Species: Mus musculus
Database: MSigDB 2026.2.Mm, Mammalian Phenotype Ontology
Description: absence of the cells of the B lymphocyte lineage that have undergone VDJ rearrangement of the heavy chain and V-J rearrangement of the light chain; these cells express IgM on the cell surface but have not yet been selected for self-reactivity
Exact source: MP:0008213

Members (5):
Xrcc6, Ighm, Dclre1c, Card11, Rag1
